Organism: Homo sapiens
Source: Harmonizome dataset NURSA Protein-Protein Interactions
Set type: interacting protein
Association: protein-protein associations by co-occurrence of proteins in complexes recovered using IP-MS
Measurement: protein complex by immuno-precipitation followed by mass spectrometry

Genes (4):
- CAST (calpastatin)
- H2BC3 (H2B clustered histone 3)
- ST13 (ST13 Hsp70 interacting protein)
- DDX19B (DEAD-box helicase 19B)

Gene set: PPIL3
peptidylprolyl isomerase (cyclophilin)-like 3. This gene encodes a member of the cyclophilin family. Cyclophilins catalyze the cis-trans isomerization of peptidylprolyl imide bonds in oligopeptides. They have been proposed to act either as catalysts or as molecular chaperones in protein-folding events. Alternative splicing results in multiple transcript variants. [provided by RefSeq, Sep 2008] (NCBI Entrez Gene Database, 53938)
Link: http://www.ncbi.nlm.nih.gov/gene/53938
